CYP4V2
Homo sapiens, Harmonizome dataset Pathway Commons Protein-Protein Interactions

cytochrome P450, family 4, subfamily V, polypeptide 2. This gene encodes a member of the cytochrome P450 hemethiolate protein superfamily which are involved in oxidizing various substrates in the metabolic pathway. It is implicated in the metabolism of fatty acid precursors into n-3 polyunsaturated fatty acids. Mutations in this gene result in Bietti crystalline corneoretinal dystrophy. [provided by RefSeq, Jul 2008] (NCBI Entrez Gene Database, 285440)

Link: http://www.ncbi.nlm.nih.gov/gene/285440
Set type: interacting protein
Association: protein-protein associations from low-throughput or high-throughput protein-protein interaction data
Measurement: association by data aggregation

Genes (3):
- LYN (LYN proto-oncogene, Src family tyrosine kinase)
- SIN3A (SIN3 transcription regulator family member A)
- ZNF420 (zinc finger protein 420)
